Organism: Homo sapiens
Source: DSigDB
Evidence: PubChem bioassay activity

Targets (39):
- HTT (huntingtin): Potency 1.0 uM
- MAP1LC3A (microtubule associated protein 1 light chain 3 alpha)
- TDP1 (tyrosyl-DNA phosphodiesterase 1): Potency 0.0092 uM; Potency 0.13 uM; Potency 0.1334 uM; Potency 0.1458 uM
- PKM (pyruvate kinase M1/2): Potency 14.1254 uM
- ATXN2 (ataxin 2): Potency 2.5119 uM
- GNAI1 (G protein subunit alpha i1)
- SELE (selectin E)
- PPARD (peroxisome proliferator activated receptor delta): Ratio Potency (uM) 0.206489 uM; Ratio Potency (uM) 1.10044 uM
- VDR (vitamin D receptor): Potency 2.5119 uM; Potency 11.2202 uM
- DRD3 (dopamine receptor D3)
- NFKBIA (NFKB inhibitor alpha)
- PTGER2 (prostaglandin E receptor 2)
- NR2E3 (nuclear receptor subfamily 2 group E member 3)
- AR (androgen receptor): Potency 0.0611 uM; Potency 0.1698 uM
- NFE2L2 (NFE2 like bZIP transcription factor 2): Potency 42.1632 uM
- PRMT1 (protein arginine methyltransferase 1)
- ALDH1A1 (aldehyde dehydrogenase 1 family member A1): Potency 0.0794 uM; Potency 0.1259 uM; Potency 0.5012 uM
- CYP3A4 (cytochrome P450 family 3 subfamily A member 4): Potency 15.8489 uM
- RGS12 (regulator of G protein signaling 12)
- SMARCA2 (SWI/SNF related BAF chromatin remodeling complex subunit ATPase 2)
- CACNA1B (calcium voltage-gated channel subunit alpha1 B)
- JAK2 (Janus kinase 2): IC50 0.223 uM; irf1 Inhibition [Ba/F3 cells] (IC50) 2.375 uM; irf1 Inhibition [HEL cells] (IC50) 13.47 uM
- NLRP1 (NLR family pyrin domain containing 1)
- MDM2 (MDM2 proto-oncogene): Mean Mutant EC50 0.08 uM; EC50 0.18 uM; Mean Wild 0.4 uM
- APP (amyloid beta precursor protein)
- INS (insulin)
- EHMT2 (euchromatic histone lysine methyltransferase 2): Potency 1.122 uM; Potency 1.2589 uM
- GAPDH (glyceraldehyde-3-phosphate dehydrogenase): Potency 39.8107 uM
- HSP90AA1 (heat shock protein 90 alpha family class A member 1): AC50_uM 7.741 uM
- NR3C1 (nuclear receptor subfamily 3 group C member 1): Ratio Potency (uM) 0.0608011 uM
- KAT2A (lysine acetyltransferase 2A): Potency 14.1254 uM; Potency 31.6228 uM
- HSPB1 (heat shock protein family B (small) member 1): Ratio Potency (uM) 0.138006 uM; Ratio Potency (uM) 0.188322 uM
- RXRA (retinoid X receptor alpha): Potency 44.6684 uM
- HPGD (15-hydroxyprostaglandin dehydrogenase): Potency 0.7079 uM; Potency 1.0 uM
- KCNQ1 (potassium voltage-gated channel subfamily Q member 1)
- PLK1 (polo like kinase 1): Potency 0.3359 uM
- GMNN (geminin DNA replication inhibitor): Potency 1.3336 uM; Potency 21.136 uM
- KCNH2 (potassium voltage-gated channel subfamily H member 2): Potency 44.6684 uM
- CYP19A1 (cytochrome P450 family 19 subfamily A member 1): Potency 0.0154 uM; Potency 0.0479 uM; Potency 0.1883 uM

Compound: thiram
